Organism: Rattus norvegicus
Source: Gene Ontology annotations
Aspect: biological process
Evidence codes: IMP mutant phenotype

Genes annotated directly (1):
- Rock2 (Rho-associated coiled-coil containing protein kinase 2): involved in, IMP (occurs in fibroblast of cardiac tissue; part of response to transforming growth factor beta) PMID:28679962

GO term: positive regulation of connective tissue growth factor production
Any process that activates or increases the frequency, rate, or extent of connective tissue growth factor production.
Identifier: GO:0032723
Synonyms: positive regulation of CCN2 production; positive regulation of CTGF production; positive regulation of Fisp12 production; positive regulation of Hcs24 production; positive regulation of hypertrophic chondrocyte-specific gene product 24 production; positive regulation of IGFBP8 production
Parent terms: is a positive regulation of cytokine production; is a regulation of connective tissue growth factor production
Regulates: positively regulates connective tissue growth factor production
